# GFI1B (growth factor independent 1B transcriptional repressor)

Organism: Homo sapiens
Source: ChEA3 tissue library, circulatory
Content: genes co-expressed with the factor in samples of this tissue

Co-expressed genes (300):
RP11-551L14.4 OR7D2 SIDT1 IQANK1 NECTIN4-AS1 CCL22 GPR82 SPIB OR7E94P SNX29P2 WNT9B C2orf92 YAF2 FAM153B ACBD7 RP11-347C12.1 RP11-332O19.2 MRPS17P1 CSPP1 CTD-2206N4.4 AC109486.1 RNF125 IL12RB1 TESPA1 ATP5MGL
SYTL1 SCIMP HMGN2P46 HUNK ANKUB1 DDX50P1 CFAP74 RP11-44F14.1 AC009060.1 SPN ZFP42 CATIP TRIM52 NWD1 MYO1F ANKRD12 PROM2 AL596220.1 SULT2A1 ATCAY AC017081.1 AC017081.3 IL21R LAIR1 LILRA6
B3GALT5 TSPAN10 TMEM213 SLA CFAP92 CCDC200 HTR3B RILPL2 GCC2 FUT2 PRSS27 SCAPER ANKRD44 SLC28A2 SLC15A2 PAG1 HERC2P8 SIGLEC8 SACK1F STRC RP11-153I24.5 TMEM45B LINS1 NIBAN3 GCSAML
GNRHR2 EPC1 ZNF554 GUSBP2 HERC2P5 ZNF675 CPN2 TRMT10B ENPP6 HCAR1 HAP1 STMND1 LY9 ZNF585A RP11-548H18.2 SGK3 XKR9 CYTH4 AC008914.1 SFMBT2 CTD-2542C24.2 PLEKHD1 DCDC1 ARAP2 MS4A7
NPIPB4 NCF1 ZNF774 PTPRC GREB1 LILRB4 ZNF519 C12orf76 AOAH ITK KIN RP1-76C18.1 FCRL3 RPS2P45 TUT4 SPRYD4 CLEC2D GPX2 CD300A DOCK8 NCKAP1L MUC21 AP006285.1 AP006285.2 RP11-531F16.3
KMT2E CCNL1 PPP2R5C AC004813.1 TMEM161B ZFR2 SETD2 ADGRE2 ADAMTS7P4 POTEH ABHD12B PRDM14 CCDC88B ARHGAP15 IL7R PPP5D1P SLCO1A2 PTH2R WHAMMP3 PTPN2 CATSPERB MTO1 C3orf62 ZNF793 CLEC17A
AC093642.5 SLC51A RP11-153M7.3 FAM133B SLC9A4 C6orf163 HAVCR2 HAUS3 RPS20P22 TTC16 C2CD3 GRM7 UNC13C ZNF681 USP15 LPO MAP4K1 SLC14A2 C5AR2 CCDC7 TRNT1 SLFN12L RBM39 MOB3B COX6B2
RP11-402K9.1 CD6 RP11-229P13.2 FCAR ZNF141 HLA-L CATSPERG CCT6A3P RSBN1L SLC27A5 WIPF1 GGNBP1 OAZ3 RP11-1110J8.1 LAX1 TRAF3IP3 TM2D3 SEMA4D ERN2 REXO1L1P FYB2 CD84 GUSBP3 ACAP1 CIMIP5
KIF6 SLC68A2P ZNF331 KLK2 C2orf81 RP11-507M3.1 MYO1G UGT1A1 SH2D6 P2RY8 FPR3 TCF23 PTGR2 ARHGAP30 GABPB2 RPL37P6 RP11-849H4.2 SYNE4 PRR23C GLCCI1 IQGAP2 HAMP RALGAPA1 FGD3 CRBN
A2ML1 CHORDC1 CCNT2 TRIM73 FPR1 FGD2 CD226 POU5F1B GTSF1 CLLU1 RP5-1000K24.2 LRRFIP1 AGBL4 C4orf36 C8orf34 PLA2G2C IKZF3 SPDYA RP11-64D22.1 DLEU1 KIAA0586 SLC71A3P ALG11 FBXW12 GRAMD4P3
ACSM2B PCBD2 BIN2 OR7A17 AUTS2 OLA1P3 DELEC1 SYT5 TRPM6 GPR141 ADGRG2 DISP2 PTPN7 CD22 GTF2IP7 ZNF791 PLXNC1 ITGAX ZNF556 PLGLB1 TBC1D15 ZIK1P1 TVP23A ZNF283 SRGAP3
PRRG4 ZNF257 ZG16 ACSBG1 GPR63 DOCK2 RP11-526D8.11 SEPTIN1 KIAA2012 JMJD1C RASSF5 EVI2A SLAMF6 CTD-2554C21.2 SUCLG2P4 AC073333.1 RP11-390M11.1 GOLGA6L22 ETF1P2 SKINT1L CYP17A1 CD5 LILRB3 ASIC4 IYD
